# chemical compound accumulation: increased (squalene)

Organism: Nakaseomyces glabratus CBS 138
Source: Candida Genome Database phenotype annotations

Genes whose perturbation gives this phenotype (1):
- ERG1 (squalene monooxygenase): unspecified, haploid, classical genetics PMID:15215098

Parent terms: is a chemical compound accumulation: increased
